Organism: Homo sapiens
Source: Enrichr library Jensen DISEASES
Set type: genes associated with a disease
Resource: http://diseases.jensenlab.org/

Genes (34):
ACE, ADGRE2, CD4, CD40LG, CD63, CD79A, CRP, CYSLTR1, CYSLTR2, ENPP3, FCER1A, HRH1, IL1RN, IL31, IL4, KLK4, KNG1, LTC4S, MEFV, MRGPRX2, MS4A2, NLRP3, NPS, PEDS1, PLCG2,
PTGS1, RHNO1, RNASE3, SERPING1, SMS, TAC1, TNF, TPT1, VIT

Set: Urticaria
